Organism: Rattus norvegicus
Source: Gene Ontology annotations
Aspect: biological process
Evidence codes: IEA electronic annotation; ISO sequence orthology

Genes annotated directly (1):
- Isl1 (ISL LIM homeobox 1): involved in, IEA; ISO

Further genes annotated to more specific terms (2):
Tslp Cd34

GO term: positive regulation of macrophage colony-stimulating factor production
Any process that activates or increases the frequency, rate or extent of macrophage colony-stimulating factor production.
Identifier: GO:1901258
Synonyms: activation of M-CSF production; positive regulation of M-CSF production; up regulation of M-CSF production; up regulation of macrophage colony-stimulating factor production; up-regulation of M-CSF production; up-regulation of macrophage colony-stimulating factor production
Parent terms: is a positive regulation of cytokine production; is a regulation of macrophage colony-stimulating factor production
Regulates: positively regulates macrophage colony-stimulating factor production
Child terms with annotated genes: positive regulation of granulocyte colony-stimulating factor production (3)
